Definitive erythroid cells, Yolk sac
Mus musculus, singleCellBase

Papers: Requisite Chromatin Remodeling for Myeloid and Erythroid Lineage Differentiation from Erythromyeloid Progenitors
Tissue: Yolk sac

Markers, PMID 33207205 (4):
- Ccl17 (C-C motif chemokine ligand 17)
- Gdf3 (growth differentiation factor 3)
- Muc13 (mucin 13, epithelial transmembrane)
- Ntrn4it1 (netrin 4, intronic transcript 1)
